# premature ejaculation

Organism: Danio rerio
Source: Alliance of Genome Resources disease annotations
Evidence codes: IEA electronic annotation

The emission of SEMEN and seminal fluid during the act of preparation for sexual intercourse, i.e. before there is penetration, or shortly after penetration.

Associated genes (2):
- bdnf (brain derived neurotrophic factor): marker via orthology, IEA based on Bdnf (Rno)
- tph2 (tryptophan hydroxylase 2 (tryptophan 5-monooxygenase)): marker via orthology, IEA based on Tph2 (Rno)

Identifier: DOID:13709
Synonyms: Ejaculatio Praecox; Premature Ejaculations
Parent terms: is a psychosexual disorder; is a sexual dysfunction
